Organism: Mus musculus
Source: miEAA, NPInter mature

microRNAs (4):
mmu-miR-128-3p, mmu-miR-134-5p, mmu-miR-377-3p, mmu-miR-6539

microRNA set: NONMMUG035635
